acute intermittent porphyria
Homo sapiens, Rat Genome Database disease ontology annotations

An autosomal dominant porphyria that is due to a deficiency of HYDROXYMETHYLBILANE SYNTHASE in the LIVER, the third enzyme in the 8-enzyme biosynthetic pathway of HEME. Clinical features are recurrent and life-threatening neurologic disturbances, ABDOMINAL PAIN, and elevated level of AMINOLEVULINIC ACID and PORPHOBILINOGEN in the urine.

Identifier: DOID:3890
Synonyms: acute intermittent porphyrias; AIP; AIP - acute intermittent porphyria; hydroxymethylbilane synthase deficiency; PBGD deficiencies; PBGD Deficiency
Parent terms: is a acute porphyria; is a Hepatic Porphyrias
Child terms with annotated genes: Acute Intermittent Porphyria, Nonerythroid Variant (1)
Evidence codes: EXP inferred from experiment; IAGP association of genotype and phenotype; IEP expression pattern; IMP mutant phenotype; ISO sequence orthology; ISS sequence or structural similarity

Genes annotated directly (5):
- ABCB6 (ATP binding cassette subfamily B member 6 (LAN blood group)): IAGP from ClinVar PMID:25741868; IAGP from ClinVar PMID:28492532
- ACO2 (aconitase 2): IAGP from ClinVar PMID:25741868
- ALAS2 (5'-aminolevulinate synthase 2): IEP PMID:23650938
- HMBS (hydroxymethylbilane synthase): EXP from CTD PMID:6132132; IAGP from ClinVar; IAGP from OMIM; 39 more | severity, ISO PMID:30615115 | susceptibility, IAGP PMID:9523350 | treatment, IMP PMID:28990424; IMP PMID:30297912
- PPOX (protoporphyrinogen oxidase): ISO PMID:11929050
